Rad17 RFC-like complex
Saccharomyces cerevisiae S288C, Gene Ontology annotations

A pentameric protein complex related to replication factor C, which loads a trimeric complex of checkpoint proteins (known as the checkpoint clamp or 9-1-1 complex) onto DNA at damage sites; functions in DNA damage cell cycle checkpoints. In Schizosaccharomyces pombe the subunits are known as Rad17, Rfc2, Rfc3, Rfc4, and Rfc5, while in Saccharomyces cerevisiae the subunits are known as Rad24p, Rfc2p, Rfc3p, Rfc4p, and Rfc5p.

Identifier: GO:0031389
Synonyms: Rad17-RFC; Rad17-RLC; Rad24p RFC-like complex; RFC (Rad17)
Parent terms: is a protein-containing complex; part of chromosome
Aspect: cellular component
Evidence codes: IBA biological aspect of ancestor; IDA direct assay; IEA electronic annotation; IPI physical interaction

Genes annotated directly (5):
- RAD24 (Rad24p): part of, IDA PMID:10660302; IPI with RFC5 PMID:10660302; IPI with RFC2 PMID:10660302; IPI with RFC3 PMID:10660302; 5 more
- RFC2 (replication factor C subunit 2): part of, IDA PMID:10660302; IPI with RAD24 PMID:10660302; IDA PMID:12604797; IPI PMID:12604797
- RFC3 (replication factor C subunit 3): part of, IDA PMID:10660302; IPI with RAD24 PMID:10660302; IDA PMID:12604797; IPI PMID:12604797; 1 more
- RFC4 (replication factor C subunit 4): part of, IPI with RAD24 PMID:10660302; IDA PMID:12604797; IPI PMID:12604797; IBA
- RFC5 (replication factor C subunit 5): part of, IPI with RAD24 PMID:10660302; IDA PMID:12604797; IPI PMID:12604797; IBA
